# Paget disease of the breast

Organism: Homo sapiens
Source: Enrichr library Rare Diseases GeneRIF Gene Lists
Set type: genes associated with a disease
Resource: https://www.ncbi.nlm.nih.gov/gene/about-generif

Genes (16):
MMP19 PIP CFTR ESR1 MKI67 ERBB2 KRT7 MMP7 CDH1 JUP BCL2 CCND1 PTGS2 GATA3 HLA-C RB1
